microRNA set: negative regulation of T cell apoptotic process (GO:0070233)
Species: Rattus norvegicus
Database: miEAA, GO Annotations indirect mature

microRNAs (4):
- rno-miR-1-3p
- rno-miR-15b-5p
- rno-miR-16-5p
- rno-miR-34a-5p
